Gene set: FLNC
Species: Homo sapiens
Database: Enrichr library BioPlex 2017
Set type: proteins that physically interact with the named protein or belong to its complex
Resource: http://bioplex.hms.harvard.edu/

Genes (17):
- PAX4 (paired box 4)
- FRYL (FRY like transcription coactivator)
- TNFAIP1 (TNF alpha induced protein 1)
- OFCC1 (orofacial cleft 1 candidate 1 (pseudogene))
- SMOX (spermine oxidase)
- ERI2 (ERI1 exoribonuclease family member 2)
- KCTD13 (potassium channel tetramerization domain containing 13)
- MFN1 (mitofusin 1)
- RAPGEF5 (Rap guanine nucleotide exchange factor 5)
- HSPB7 (heat shock protein family B (small) member 7)
- NT5C (5', 3'-nucleotidase, cytosolic)
- C6orf141 (chromosome 6 open reading frame 141)
- PLEKHO1 (pleckstrin homology domain containing O1)
- NUAK2 (NUAK family kinase 2)
- GNG3 (G protein subunit gamma 3)
- PSMC4 (proteasome 26S subunit, ATPase 4)
- RAB8B (RAB8B, member RAS oncogene family)
